Set: Cardiomyopathy, Dilated
Species: Homo sapiens
Database: Enrichr library DisGeNET
Set type: genes associated with a disease
Resource: https://www.disgenet.org

Genes (417):
LAMA4 NR1I3 SERPINE1 REN CTSV LGALS3 BEST1 NFATC4 BAG3 PDK1 GNE AK6 MARCKSL1 TNFSF10 IDH2 MIR448 ACTA1 CHL1 PLEKHM2 PTPN11 MIR208B CTNNA3 PDLIM5 DES TMPO
PDLIM3 DPM3 FASN IL1B ACAD8 TIMP4 SGCD ARR3 GPX1 NR2F2 ALPK3 NCOA6 CCL2 AGTR2 CXADR CXCL1 MME CYP2E1 HOPX GAPDH RBCK1 PIK3CA COX7B GCOM1 JUP
RYR1 CAMP TNNI3 GNAQ ALMS1 CHGA CNN1 TLR3 HJV IL2RA DAG1 PSEN2 CASZ1 RCAN1 ANKRD1 MPO XK VCL LRRC10 DNAJA3 C20orf181 RUNX1 MYL3 MIR208A MEF2A
RPS6KB1 IL1RN SCO2 ACAD9 RXRA FCGR2A NAMPT HSPA1B CRP S100A1 NCAM1 PRH2 KDR SGCA SELENON SIRT1 ALDH2 PRDX3 HSPB7 CAD EMD ISG20 MT-TK GATAD1 LIFR
FHL2 DAPK2 ANO5 MLIP NOS1 PLN TSFM MED1 SPP1 PRKAR1A CXCR3 SDHAF1 CASP3 MYBPC1 NOS3 OBSCN ESR1 CEBPD CSRP3 LPL CD40 MT-CO1 FXN CD40LG CTF1
MMP9 ZBTB17 LRPPRC EGFR MTM1 MMP1 GFAP SLC25A5 F3 GJA5 MUC2 CTSB PROKR1 CTSL SIK1 LIMS2 MIR22 EEF1A2 CYP11B2 FN1 LDHA MAP2K5 FASLG AGTR1 LMO7
CASR DMPK CTSK PTGER4 RBM20 MYBPC3 FKRP YAP1 SLC25A4 RTN4 TP53 TLR4 MT-TI AR ADRB2 HADHA CAVIN4 ELP1 ERBB2 AKT1 BECN1 FBXO32 VEGFA SLC3A2 HSP90AA1
IL31 ERBIN HLA-C DSP FLNC GAB1 MYPN MIR499A TTR NEXN GH1 SPG7 HLA-DQB1 NPTX2 CALR MFN2 FKTN CDH2 CAP2 TXNRD2 CTLA4 CEP85L KCNH2 PRDM16 PLA2G7
UTRN ADAM17 BMP10 CALM3 CSRNP1 CHRM2 HPRT1 LMNA SOD2 SLC2A4 EDNRB PHB2 AXL TNNT2 DSC2 TAFAZZIN NEBL CKB EIF3K GLB1 PIK3CD KCNN3 SYNE2 BRCA1 ADORA1
USP9X NPPB MST1 IL10 PIK3CG SLC40A1 HSPB6 ACE PPP3CA SDHA RAB1A REST PPARGC1A HGF NMU HCCS ARC EPG5 CRMP1 NR3C2 OSM TNFRSF11B MDH1 CHKB HADHB
TNNC1 RNF111 UCP1 HRC IL6ST MYH6 TWNK MAS1 IL7R CD34 CS TNNI3K TIMP1 ZNF418 CALM1 TTN BOLA3 CRYAB SLC22A5 HADH NOS2 DOLK TPM1 TBX20 STAT3
MMP3 TFR2 PGM1 TPM2 ACTN2 TUBB EDNRA PPARA SYNE1 MAPK3 TRIM13 MYOCD KCNQ1 TAF1A PSEN1 TAX1BP3 CD36 GRK3 SLC25A5P8 MINDY3 RAB3GAP2 LDB3 GCH1 SCN1B IL18BP
DENR IL18 MMP14 MDM4 IFNB1 FHL1 CASP1 DNAH8 PROX1 RGCC TNFRSF12A RAC1 SPEG GRK5 POTEF MIR146A IRF1 MYL2 PRKAG2 COX7A1 ACTC1 TNF NOL3 LAMA2 TIMP3
SLC6A2 PHC1 DICER1 SCN5A CENPF HAND1 TMEM43 ILK ATM KITLG EYA4 ESRRB CCR4 ADD2 CPT2 KRT9 ALG6 RENBP NPPA MMRN1 RYR2 RAF1 LMOD2 FAS FHOD3
TPM3 AGT DDR1 TNFRSF1B IGF1 PPARG SDHD ABRA PRPF6 CALM2 ADIPOQ CSF3 EMC3 WDR12 RND3 TGM2 DNAJB1 FANCF MYZAP NDUFB11 ABCC9 PKD2 SRF PRH1 TMOD1
EDN1 DNAJC19 ATN1 IL1A LAMP2 ADRA2C DSG2 PDCD1 HCG22 CDKN1B HAMP DNAJB1P1 NIF3L1 LTBP4 YME1L1 MYH7 CXADRP1 ITGB1 VASP ADRB1 POLG HLA-G BAX FBN1 TTN-AS1
DMD CA8 DNM1L PRF1 NKX2-5 SNAI1 GRK2 TCAP MYH14 PKP2 PRKCE LOX DHX16 DSG2-AS1 GLA PIK3CB HFE
